Organism: Schizosaccharomyces pombe
Source: PomBase single-locus phenotype annotations

Genes whose perturbation gives this phenotype (11):
- cdk9 (P-TEFb-associated cyclin-dependent protein kinase Cdk9): cdk9deltaC (partial_amino_acid_deletion, Not assayed or wild type, microscopy) PMID:30759079; cdk9-T212A (amino_acid_mutation, Not assayed or wild type, microscopy) PMID:30759079
- dfg10 (steroid dehydrogenase): dfg10delta (deletion, microscopy) PMID:30759079
- lem2 (LEM domain nuclear inner membrane protein Heh1/Lem2): lem2+ (wild_type, Overexpression, microscopy) PMID:31015410; lem2delta (deletion, microscopy) PMID:31015410
- lnp1 (protein lunapark): lnp1+ (wild_type, Overexpression, microscopy) PMID:31015410
- noc202 (Noc2-Noc3 complex subunit): noc202delta (deletion, microscopy) PMID:30759079
- nop9 (RNA-binding protein Nop9): nop9delta (deletion, microscopy) PMID:30759079
- pcm1 (mRNA 5'-cap (guanine-N7-)-methyltransferase Pcm1): pcm1delta (deletion, microscopy) PMID:30759079
- rpl8 (60S ribosomal protein eL8): rpl8delta (deletion, microscopy) PMID:30759079
- rps1601 (40S ribosomal protein uS9): rps1601delta (deletion, microscopy) PMID:30759079
- sad1 (protein Sad1): sad1delta (deletion, microscopy) PMID:30759079
- slp1 (ubiquitin ligase Slp1): slp1delta (deletion, microscopy) PMID:30759079

Phenotype: decreased nucleus:cytoplasm ratio
A cell phenotype observed in the vegetative growth phase of the life cycle in which the ratio of the nuclear volume to the total cell volume is lower than normal (the ration observed in wild type is approximately 0.076-0.089).
Identifier: FYPO:0006927
Synonyms: decreased nuclear:cytoplasmic ratio; decreased nuclear:cytoplasmic volume ratio; decreased nucleus:cell volume ratio; decreased nucleus:cytoplasm ratio during vegetative growth; decreased nucleus:cytoplasm volume ratio; reduced nucleus:cytoplasm ratio
Parent terms: is a abnormal cellular physical quality phenotype during vegetative growth
